Organism: Homo sapiens
Source: Gene Ontology annotations
Aspect: cellular component
Evidence codes: IBA biological aspect of ancestor; IDA direct assay; IEA electronic annotation; IPI physical interaction

Genes annotated directly (3):
- CAMLG (calcium modulating ligand): part of, IPI with GET1, GET3 PMID:23041287; IDA PMID:32910895; IPI PMID:32910895; IBA
- GET1 (guided entry of tail-anchored proteins factor 1): part of, IPI with GET3, CAMLG PMID:23041287; IDA PMID:32910895; IPI PMID:32910895; IBA
- GET3 (guided entry of tail-anchored proteins factor 3, ATPase): part of, IPI with GET1, CAMLG PMID:23041287; IDA PMID:32910895; IPI PMID:32910895; IBA; 1 more

GO term: GET complex
An endoplasmic reticulum protein-containing complex that is conserved in eukaryotics and that mediates the insertion of tail-anchored proteins into the ER membrane. In yeast, includes Get1p, Get2p and Get3p proteins.
Identifier: GO:0043529
Parent terms: is a endoplasmic reticulum protein-containing complex
